MGI Mammalian Phenotype 2017
Organism: Mus musculus
Source: Enrichr
Each entry lists genes associated with a phenotype.

MP:0013405 increased circulating lactate level: Txnip, Esrrg, Scg5, mt-Co1, Bcs1l, Pck1
MP:0013435 decreased CD8-positive, naive alpha-beta T cell number: Cog6, Gmds, Nme4, Rorc, Prkab1, Bach2
MP:0013438 dysmyelination: Htt, Pmp22, Gdap1, Sox10
MP:0013486 decreased Paneth cell number: Spdef, Myc, Htr2a
MP:0013511 increased CD4-negative NK T cell number: Ppp4r2, Cog6, Ikzf3
MP:0013513 decreased memory-marker CD4-negative NK T cell number: Ppp4r2, Ube3c, Ikzf3
MP:0013519 decreased CD4-positive NK T cell number: Cog6, Ube3c, Ikzf3
MP:0013522 decreased memory-marker CD4-positive NK T cell number: Atp13a2, Cog6, Ube3c
MP:0013538 increased Harderian gland adenoma incidence: Brip1, Tbrg1, Pinx1
MP:0013558 abnormal exocrine gland morphology: Eda, Gnptab, Ccr7
MP:0013566 dilated gastric glands: Kl, Kcnq1, Slc26a9, Slc4a2
MP:0013580 abnormal nasal gland morphology: Eda, Tfcp2l1, Fgf10
MP:0013582 abnormal lateral nasal gland morphology: Eda, Gnptab, Fgf10
MP:0013585 thymus cortex atrophy: Socs1, Cdk6, Dnajc11, Gnas, Hr
MP:0013587 absent thymus medulla: Itpkb, Tcra, Foxn1
MP:0013588 small thymus medulla: Ltbr, Tespa1, Tnfsf11, Cacybp, Lta, Themis, Ccr7, Cd247
MP:0013593 enlarged thymus cortex: Tcra, Cd247, CTSV
MP:0013595 absent vomeronasal organ: Six1, Otx2, Disp1
MP:0013601 increased testis apoptosis: Mei4, Cep63, Baz1a, Alk
MP:0013603 abnormal fetal Leydig cell differentiation: Hhat, Nr0b1, Gata4
MP:0013616 decreased volumetric bone mineral density: Ghrhr, Scube2, Chsy1, Esr2, Fgf23, Runx2
MP:0013618 decreased areal bone mineral density: Bmp5, Duox2, Ghr, Esr1
MP:0013624 decreased femur compact bone thickness: Sfrp4, Pax8, Tent5a, Ppib
MP:0013630 increased bone trabecular spacing: Col1a1, Terc, Slc39a14, Ciita, Runx2
MP:0013631 decreased bone trabecular spacing: Col1a1, Spon1, Socs2, Mir188, Ibsp, Snx10
MP:0013639 decreased bone stiffness: Snx10, Runx3, Ppard
MP:0013648 increased CD11b-high dendritic cell number: Adamts3, Trappc9, Ikzf3, Ube2g1
MP:0013649 decreased CD11b-high dendritic cell number: Ccr2, Ccr7, Pclaf
MP:0013655 decreased CD103-positive CD11b-low dendritic cell number: Gtf2a1, Uevld, Ccr7
MP:0013663 increased myeloid cell number: Cxcr2, Lrba, Tnfaip3, Raph1, Kras, Bach2
MP:0013675 decreased Ly6C-positive mature NK cell number: Hells, Cog6, Ube2g1
MP:0013691 decreased CD5-positive Ly6C-positive T cell number: Ube3c, Pepd, Ifnar1
MP:0013718 galactostasis: Foxb1, Mrtfa, Oxt
MP:0013741 absent thymus corticomedullary boundary: Cacnb4, Bcl11b, Prkdc, Map3k14
MP:0013743 ciliary body hypoplasia: Foxc1, Pxdn, Foxf2, Mitf, Lgr4
MP:0013745 abnormal eyelid margin morphology: Eda, Adam17, Ctnnb1, Hr
MP:0013771 decreased effector memory T-helper cell number: Mir155, Duoxa2, Selenow
MP:0013772 increased effector memory T-helper cell number: Cxcr2, Cog6, Prkab1
MP:0013785 abnormal mammary gland bud morphology: Lef1, Lrp4, Tbx3, Gli3
MP:0013787 photophobia: Scd1, Ercc6, Shank3
